# Mondor's disease

Organism: Homo sapiens
Source: Enrichr library Rare Diseases AutoRIF Gene Lists
Set type: genes associated with a disease
Resource: https://amp.pharm.mssm.edu/geneshot/

Genes (10):
ASL BAD BCR CD34 GAN LYVE1 MAL POMC SRI TNF
